MP_ABNORMAL_OPTOKINETIC_REFLEX
Mus musculus, MSigDB 2026.2.Mm, Mammalian Phenotype Ontology

any anomaly in the nystagmus or deviation of the eyes in response to stimulation of the visual system by movement; normally, this reflex functions to stabilize a moving image on the retina

Exact source: MP:0009619

Members (9):
Fzd4, Ercc1, Nrl, Lrit1, Ahr, Frmd7, Grid2, Prdm13, Cadps2
